X-linked dystonia-parkinsonism
Caenorhabditis elegans, Alliance of Genome Resources disease annotations

A focal dystonia that is characterized by parkinsonism that is frequently accompanied by focal dystonia and progresses to generalized dystonia that has material basis in X-linked recessive inheritance of SVA retrotransposon insertion in the intron of the TATA-box binding protein associated factor 1 gene (TAF1) on chromosome Xq13.1.

Identifier: DOID:0090057
Synonyms: DYT3; Lubag; Lubag Syndrome; Torsion Dystonia-Parkinsonism, Filipino Type; XDP; X-Linked Dystonia-Parkinsonism Syndrome
Parent terms: is a focal dystonia; is a X-linked recessive disease
Evidence codes: IEA electronic annotation

Associated genes (1):
- taf-1 (Bromo domain-containing protein;Transcription initiation factor TFIID subunit 1): implicated via orthology, IEA based on TAF1 (Hsa)
